InterPro Predicted Protein Domain Annotations
Organism: Homo sapiens
Source: Harmonizome
Protein domains predicted for gene products based on sequence similarity to known domain signatures

## Protein of unknown function DUF4545
Genes: C1orf141

## G10D orphan receptor
Genes: ACKR5

## Dipeptidase 3
Genes: DPEP3

## Flavoprotein
Genes: PPCDC

## Protein of unknown function DUF4653
Genes: C1orf216

## Calpain-2
Genes: CAPN2

## Fascin-1
Genes: FSCN1

## P2X7 purinoceptor
Genes: P2RX7

## N-acetylglucosamine-6-sulfatase
Genes: GNS

## Uncharacterised protein C3orf38 (DUF4518)
Genes: C3orf38

## Troponin T
Genes: TNNT1, TNNT2, TNNT3

## Glypican-3
Genes: GPC3

## Intraflagellar transport protein 20
Genes: IFT20

## Centromere protein Mis12
Genes: MIS12

## Protein of unknown function DUF974
Genes: TRAPPC13

## Antiviral radical SAM protein viperin
Genes: RSAD2

## Domain of unknown function DUF1713, mitochondria
Genes: AURKAIP1

## Huntingtin
Genes: HTT

## FDF domain
Genes: EDC3, LSM14A, LSM14B

## Protein SCAI
Genes: SCAI

## Somatostatin receptor 2
Genes: SSTR2

## Drebrin
Genes: DBN1

## Cytochrome b561 domain
Genes: CYB561, CYB561A3, CYB561D1, CYB561D2, CYBRD1

## CyclinH/Ccl1
Genes: CCNH

## Domain of unknown function DUF2013
Genes: NCKIPSD

## Aquaporin 6
Genes: AQP6

## Snurportin-1
Genes: SNUPN

## Molybdopterin oxidoreductase
Genes: NDUFS1

## Ran GTPase
Genes: RAN

## Protein of unknown function DUF2369
Genes: NDNF

